Organism: Homo sapiens
Source: Enrichr library Jensen COMPARTMENTS
Set type: proteins located in a subcellular compartment
Resource: http://compartments.jensenlab.org/

Genes (29):
- ABCB1 (ATP binding cassette subfamily B member 1)
- ABCB6 (ATP binding cassette subfamily B member 6 (LAN blood group))
- ABCC1 (ATP binding cassette subfamily C member 1 (ABCC1 blood group))
- ABCC4 (ATP binding cassette subfamily C member 4 (PEL blood group))
- ABCC5 (ATP binding cassette subfamily C member 5)
- ABCC8 (ATP binding cassette subfamily C member 8)
- ABCG4 (ATP binding cassette subfamily G member 4)
- ADAR (adenosine deaminase RNA specific)
- CFTR (CF transmembrane conductance regulator)
- GJB2 (gap junction protein beta 2)
- HDX (highly divergent homeobox)
- HMGA2 (high mobility group AT-hook 2)
- KCNJ11 (potassium inwardly rectifying channel subfamily J member 11)
- LHFPL5 (LHFPL tetraspan subfamily member 5)
- LOXL1 (lysyl oxidase like 1)
- MGAM (maltase-glucoamylase)
- MRPL58 (mitochondrial ribosomal protein L58)
- MRRF (mitochondrial ribosome recycling factor)
- NPC1 (NPC intracellular cholesterol transporter 1)
- OPRL1 (opioid related nociceptin receptor 1)
- PYCARD (PYD and CARD domain containing)
- RAD51B (RAD51 paralog B)
- RRS1 (regulator of ribosome synthesis 1)
- SLC25A1 (solute carrier family 25 member 1)
- SLC51A (solute carrier family 51 member A)
- TLR4 (toll like receptor 4)
- TSPAN16 (tetraspanin 16)
- TWIST1 (twist family bHLH transcription factor 1)
- WDTC1 (WD and tetratricopeptide repeats 1)

Set: MsbA transporter complex
